Transcription factor: GATA1 (GATA binding protein 1)
Species: Homo sapiens
Database: ChEA3 tissue library, hematopoietic
Content: genes co-expressed with the factor in samples of this tissue

Co-expressed genes (300):
BLVRB, PRDX2, UROD, HMBS, MYL4, AHSP, TMEM14C, NFE2, RAD23A, CA2, CR1L, GFI1B, SOD1, HBD, SMIM1, ATP5IF1, TMEM14B, TFR2, CA1, EPOR, HBQ1, TSPO2, FAM178B, DPM2, APOBEC3C,
RHAG, TUBG1, UBAC1, NDUFB9, SMIM5, PKLR, PDZK1IP1, PSMF1, ECH1, TK1, RNF5, ELOB, SLC29A1, GFUS, ALAS2, GYPB, FBXO7, GET3, CKS2, COX6A1, TXN2, C19orf53, NDUFB11, AP2S1, MINPP1,
GYPA, AP2M1, SELENBP1, STRA13, KLF1, EPB42, ICAM4, ACKR1, PCLAF, CHCHD2, MPC2, FECH, TALDO1, UQCR10, SLC38A5, TIMM13, TMEM141, SLC40A1, UQCRC1, SF3B5, SLC25A39, CDC20, UCP2, CCNB1, PSMB3,
HBB, POLR2E, BLVRA, APOC1, PSMB5, RHCE, SNRPC, BANF1, KEL, ATP5MC1, HPS1, MTLN, SERF2, NAA38, TANGO2, NHP2, AK1, THOC3, UBXN10, MDH2, HIGD1A, RFESD, HBA1, MFSD2B, KCNH2,
ATP5MF, BSG, DNAJC9, ABCB6, DYNLL1, PSMA7, NDUFAF3, PSMB6, DMTN, ELOVL1, NMNAT3, RPL36, FEN1, BCL2L1, LAMTOR1, MRPL2, SARS1, GMPR, POLR2L, TST, UBE2T, ADRM1, PYCR1, MIF, GPX4,
YIF1B, ANK1, UQCC2, HCN3, HBA2, UBB, TRMT112, UBE2C, PSMD4, SLC25A37, RPS19, UBL4A, PQBP1, HEMGN, RAB3IL1, COX6B1, ALAD, COX8A, RILP, RPL18A, SNCA, POLR2F, PPT2, COA3, NOP10,
APRT, GABARAPL2, EIF3I, TMEM86B, OST4, NDUFB6, NDUFA8, RPL21, YPEL4, GYPC, NOSIP, RPS14, STEAP3, POLR2I, MRPL38, SLC25A6, CDCA8, ST6GALNAC4, POP7, COX5B, TPI1, RNASE1, FIS1, CISD2, DDT,
PHPT1, PLEK2, TIMM17B, NDUFA13, RPS5, CHID1, APOBEC3B, ATP5MC3, STOML2, SLC25A5, PSMB1, TRIM10, NDUFB8, PHB1, PRDX5, NAPA, KLHDC8B, FTL, MEA1, RIPOR3, GHITM, TAL1, SRI, HK1, DRAP1,
ATP5PO, KIF22, CUTA, AAMP, NDUFC2-KCTD14, MRPL27, MRPS24, PSMC3, CCNB2, SELENOH, KIF2C, ETFB, CNRIP1, RHD, ERMAP, RPS28, SYNGR1, DOLPP1, NDUFS8, HES6, PSMD8, DAD1, DNPH1, HTRA2, UQCR11,
CSNK2B, CDK1, NARF, HDDC3, MRPL57, CDKN3, ZWINT, RPS26, SSNA1, MGAT3, MTFP1, NDUFB7, RPL8, BPGM, RUVBL2, NOP16, RPL23A, ANAPC11, ROMO1, DNAJC6, MRPL14, RPS15, NFIA, UBE2V1, UROS,
CNPPD1, PCCB, NDUFA11, VDAC3, SLC6A8, CENPW, PHOSPHO1, MPP1, PSMC4, SNRPD2, WDR83OS, AQP10, RPL14, PTTG1, CDC45, URM1, RAN, CKS1B, ST6GALNAC1, IFI27, NUDT1, CMAS, LL22NC03-30E12.13, RPLP0, LAMTOR2,
PYCR2, TUBB2A, PRPF31, H2AZ1, LY6G6F, PLK1, MRPL51, PRDX3, PRDX6, B9D1, RUVBL1, S100A6, TMBIM1, MCRS1, SLC39A4, CMTM5, PAQR9, WBP2, MRPL36, HBG1, MRPL24, COX7A2L, ARL2, APEH, RPL29
